# PE(20:5(5Z,8Z,11Z,14Z,17Z)/20:3(8Z,11Z,14Z))

Organism: Homo sapiens
Source: Harmonizome dataset HMDB Metabolites of Enzymes
Set type: metabolite
Association: protein-metabolite associations by manual literature curation
Measurement: association by literature curation

Genes (42):
- PLD3 (phospholipase D family member 3)
- CEPT1 (choline/ethanolamine phosphotransferase 1)
- PLA2G4B (phospholipase A2 group IVB)
- NAPEPLD (N-acyl phosphatidylethanolamine phospholipase D)
- PEMT (phosphatidylethanolamine N-methyltransferase)
- PLD1 (phospholipase D1)
- ATP8B2 (ATPase phospholipid transporting 8B2)
- ATP10D (ATPase phospholipid transporting 10D (putative))
- PLSCR3 (phospholipid scramblase 3)
- PLSCR4 (phospholipid scramblase 4)
- PLSCR1 (phospholipid scramblase 1)
- PLD4 (phospholipase D family member 4)
- PLSCR2 (phospholipid scramblase 2)
- ATP8B4 (ATPase phospholipid transporting 8B4 (putative))
- PLA2G4A (phospholipase A2 group IVA)
- PLSCR5 (phospholipid scramblase family member 5)
- ATP8A2 (ATPase phospholipid transporting 8A2)
- ATP8A1 (ATPase phospholipid transporting 8A1)
- PLA2G12B (phospholipase A2 group XIIB)
- ATP9A (ATPase phospholipid transporting 9A)
- ATP10B (ATPase phospholipid transporting 10B (putative))
- PLTP (phospholipid transfer protein)
- PLA2G1B (phospholipase A2 group IB)
- SELENOI (selenoprotein I)
- ATP8B1 (ATPase phospholipid transporting 8B1)
- PLA2G2F (phospholipase A2 group IIF)
- ATP11A (ATPase phospholipid transporting 11A)
- PLD2 (phospholipase D2)
- PLA2G10 (phospholipase A2 group X)
- PLA2G5 (phospholipase A2 group V)
- PLA2G6 (phospholipase A2 group VI)
- PLA2G2D (phospholipase A2 group IID)
- PLA2G2E (phospholipase A2 group IIE)
- ATP8B3 (ATPase phospholipid transporting 8B3)
- PISD (phosphatidylserine decarboxylase)
- PEBP4 (phosphatidylethanolamine binding protein 4)
- ATP11B (ATPase phospholipid transporting 11B (putative))
- ABHD4 (abhydrolase domain containing 4, N-acyl phospholipase B)
- PEBP1 (phosphatidylethanolamine binding protein 1)
- ATP10A (ATPase phospholipid transporting 10A (putative))
- ATP11C (ATPase phospholipid transporting 11C (ATP11C blood group))
- PLA2G3 (phospholipase A2 group III)

Link: http://www.hmdb.ca/metabolites/HMDB09464
